# arthritis, reactive; campylobacter infections; salmonella infections

Organism: Homo sapiens
Source: Harmonizome dataset GAD Gene-Disease Associations
Set type: disease
Association: gene-disease associations curated from genetic association studies
Measurement: genetic association by data aggregation from genome-wide association and other genetic association studies

disease cluster belonging to disease group infection (Genetic Association Database)

Genes (7):
IFNG, IL1B, JUN, SLC11A1, STAT1, TLR4, VDR
